microRNA set: Gaa
Species: Mus musculus
Database: miEAA, NPInter mature

microRNAs (7):
- mmu-miR-126a-5p
- mmu-miR-27b-3p
- mmu-miR-673-3p
- mmu-miR-490-3p
- mmu-miR-27a-3p
- mmu-miR-128-3p
- mmu-miR-124-3p
